# peptide hormone binding

Organism: Rattus norvegicus
Source: Gene Ontology annotations
Aspect: molecular function
Evidence codes: IBA biological aspect of ancestor; IDA direct assay; IEA electronic annotation; IMP mutant phenotype; IPI physical interaction; ISO sequence orthology; ISS sequence or structural similarity; TAS traceable author statement

Binding to a peptide with hormonal activity in animals.

Genes annotated directly (31):
- Avpr1b (arginine vasopressin receptor 1B): enables, IDA PMID:19047484; IMP PMID:7624319
- Anxa5 (annexin A5): enables, IDA PMID:1386737
- Rxfp2 (relaxin family peptide receptor 2): enables, IPI with RGD:736797 PMID:15956681
- Lepr (leptin receptor): enables, IDA PMID:17023527; IMP PMID:17023527; IDA PMID:9070213; ISO
- Npr3 (natriuretic peptide receptor 3): enables, IDA PMID:8702617; IDA PMID:9843699; IBA; ISO
- Glp1r (glucagon-like peptide 1 receptor): enables, IDA PMID:1326760
- Oxtr (oxytocin receptor): enables, IDA PMID:15821089
- Mc3r (melanocortin 3 receptor): enables, IDA PMID:17023527; IMP PMID:17023527; IBA
- Npr2 (natriuretic peptide receptor 2): enables, IMP PMID:16537417; IBA; ISO
- Ghr (growth hormone receptor): enables, IBA; IEA; ISO
- Prlr (prolactin receptor): enables, IBA; IEA; ISO
- Galr3 (galanin receptor 3): enables, ISS; ISO
- Fshr (follicle stimulating hormone receptor): enables, IDA PMID:16899567
- Ghsr (growth hormone secretagogue receptor): enables, IMP PMID:17109695
- Crhr2 (corticotropin releasing hormone receptor 2): enables, IPI with Ucn2 PMID:19334530; IBA; IEA
- Avpr1a (arginine vasopressin receptor 1A): enables, IMP PMID:12942143
- Gcgr (glucagon receptor): enables, IDA PMID:15687107; IDA PMID:17010343; IMP PMID:8552628
- Gipr (gastric inhibitory polypeptide receptor): enables, IPI with Gip PMID:8958204; IEA; ISO
- Crhr1 (corticotropin releasing hormone receptor 1): enables, IEA
- Slc40a1 (solute carrier family 40 member 1): enables, IBA; IEA; ISO
- Galr1 (galanin receptor 1): enables, ISS; IEA; ISO
- Pth1r (parathyroid hormone 1 receptor): enables, IDA PMID:19608645; IDA PMID:9054374; IDA PMID:9642250; ISS; 1 more
- Lhcgr (luteinizing hormone/choriogonadotropin receptor): enables, IDA PMID:15901736; IMP PMID:1714448; IPI with RGD:1348590 PMID:2601325; IPI with RGD:1348590, RGD:1351942 PMID:2925659; 1 more
- Hcrtr1 (hypocretin receptor 1): enables, IDA PMID:12890892
- Mc4r (melanocortin 4 receptor): enables, IDA PMID:17023527; IMP PMID:17023527
- Il23r (interleukin 23 receptor): enables, IBA
- Galr2 (galanin receptor 2): enables, ISS; IEA; ISO
- Avpr2 (arginine vasopressin receptor 2): enables, TAS PMID:11882591
- Hcrtr2 (hypocretin receptor 2): enables, IDA PMID:12890892
- Ide (insulin degrading enzyme): enables, IPI with Nppa PMID:15494400
- Prlhr (prolactin releasing hormone receptor): enables, IMP PMID:15854142

Genes annotated directly: enables, ISO (4):
Cckar Cckbr Npy4r Sctr

Genes annotated directly: enables, IEA; ISO (5):
Inhba, Ghrhr, Vipr1, Ednrb, Npr1

Further genes annotated to more specific terms (11):
- C2cd2l (C2CD2-like)
- Calcr (calcitonin receptor)
- Calcrl (calcitonin receptor like receptor)
- Cmklr1 (chemerin chemokine-like receptor 1)
- Cmklr2 (chemerin chemokine-like receptor 2)
- Crhbp (corticotropin releasing hormone binding protein)
- Igf1r (insulin-like growth factor 1 receptor)
- Insr (insulin receptor)
- Pik3r1 (phosphoinositide-3-kinase regulatory subunit 1)
- Ramp1 (receptor activity modifying protein 1)
- Ramp2 (receptor activity modifying protein 2)

Identifier: GO:0017046
Synonyms: polypeptide hormone binding
Parent terms: is a hormone binding
Child terms with annotated genes: insulin binding (5); corticotropin-releasing hormone binding (2); adipokinetic hormone binding (2); calcitonin family binding (4); glucagon family peptide binding (1)
